# PENFLURIDOL

Organism: Homo sapiens
Source: Probes & Drugs

Targets (31):
- ADRA1D (adrenoceptor alpha 1D): cellular pActivity 6.22
- ADRA2B (adrenoceptor alpha 2B): cellular pActivity 6.4
- ADRA2C (adrenoceptor alpha 2C): cellular pActivity 6.35
- ADRB3 (adrenoceptor beta 3): cellular pActivity 6.29
- CACNA1G (calcium voltage-gated channel subunit alpha1 G): blocker
- DRD1 (dopamine receptor D1): biochemical pActivity 5.8; cellular pActivity 6.83
- DRD2 (dopamine receptor D2): biochemical pActivity 7.21
- DRD3 (dopamine receptor D3): biochemical pActivity 7.21
- DRD4 (dopamine receptor D4): biochemical pActivity 7.21
- DRD5 (dopamine receptor D5): biochemical pActivity 7.21
- FFP: biochemical pActivity 4.25
- HRH1 (histamine receptor H1): cellular pActivity 6.0
- HRH2 (histamine receptor H2): cellular pActivity 6.0
- HTR1A (5-hydroxytryptamine receptor 1A): cellular pActivity 6.45
- HTR1D (5-hydroxytryptamine receptor 1D): cellular pActivity 5.45
- HTR2A (5-hydroxytryptamine receptor 2A): biochemical pActivity 6.44
- HTR2B (5-hydroxytryptamine receptor 2B): cellular pActivity 6.74
- HTR2C (5-hydroxytryptamine receptor 2C): biochemical pActivity 5.68; cellular pActivity 6.05
- HTR5A (5-hydroxytryptamine receptor 5A): cellular pActivity 6.0
- HTR6 (5-hydroxytryptamine receptor 6): biochemical pActivity 5.3; cellular pActivity 6.0
- HTR7 (5-hydroxytryptamine receptor 7): biochemical pActivity 5.3; cellular pActivity 6.55
- KCNK2 (potassium two pore domain channel subfamily K member 2): biochemical pActivity 6.73
- OPRD1 (opioid receptor delta 1): cellular pActivity 5.77
- OPRK1 (opioid receptor kappa 1): cellular pActivity 6.0
- OPRM1 (opioid receptor mu 1): cellular pActivity 6.06
- REP: biochemical pActivity 5.3
- RORC (RAR related orphan receptor C): biochemical pActivity 4.95
- SCN10A (sodium voltage-gated channel alpha subunit 10): biochemical pActivity 6.3
- SLC6A2 (solute carrier family 6 member 2): cellular pActivity 6.23
- SLC6A3 (solute carrier family 6 member 3): cellular pActivity 5.77
- SLC6A4 (solute carrier family 6 member 4): cellular pActivity 6.0
